ZNF350 (zinc finger protein 350)
Homo sapiens, ChEA3 tissue library, liver

Content: genes co-expressed with the factor in samples of this tissue

Co-expressed genes (300):
RP11-109L13.1, JRKL, METTL18, ZNF600, ZNF616, ZNF595, LRRC34, THAP2, SLC17A7, SP4, HENMT1, ANKRD26P3, ZNF708, ZNF430, RDM1, RPL39P31, RP11-250H24.6, RPS29P26, RP4-592A1.2, ELOCP15, ELOCP8, PLAC8, ZNF836, ZNF14, GUSBP5,
KIRREL2, RP11-396C23.3, SNHG28, RAD51AP2, GPR174, ZNF649, RP5-1107A17.2, CLIC3, B3GNTL1P2, RPA2, TAAR8, RBM48, COX5BP2, PTGER2, INPP5D, FAAP24, ZIK1, RP6-159A1.2, ZNF701, STAT4, TBCC, ARL17B, TTF1, AC007000.10, ZNF880,
PRKCQ, WDR20, GMCL1, HSH2D, ZNG1A, LCP1, UBLCP1, ZNF394, ZNF823, CDK5R1, RP11-472E5.3, KLRG1, RP11-679I18.4, RP11-341B24.3, HAUS3, RP11-705C15.2, COX19, ZNF28, MRPL57P3, RP11-277P12.6, ZNF585B, LYN, CTC-273B12.7, PTPN7, ZNF253,
RP4-742C19.12, THUMPD1, KLRK1, TCEANC, TRGV7, CELF2, ZNF468, TRAF3IP3, IKZF1, ACTR3, CYRIB, ZNF354A, COLQ, TDG, AC063976.2, SMPD2, TRGC1, ITPRIPL1, NAA40, PRDM13, ZNF321P, LAX1, DENND2D, SLC44A2, TTC13,
ARL6IP6, RP11-182I10.2, ACTR6, ZNF432, LAT2, CRLF3, APOBEC3G, RP11-430L17.1, CCND3, KLRF1, MSS51, GLCCI1, C1orf52, AMZ2, RP11-358D17.1, PTPN4, JAKMIP1, CNOT8, KLRD1, SH2D1B, RHOH, OR5M14P, SYTL1, FCRL6, PTPRC,
GZMA, ALG6, NLRC3, NCR1, PRIM1, CD244, CRX, CCL4, CD247, STK17B, PTPN22, FCRL3, RP1-190J20.2, TRGV10, PPIAP20, RASSF5, PRKCH, ZSCAN16, DOCK2, CD96, XXYAC-YRM2136_A.2, ARHGEF3, IL2RB, GNGT2, ALOX5AP,
TRBJ1-5, SYTL3, RAC2, CTB-159G17.3, GNG2, MTF2, ARPC2, SACM1L, DDX5, AC113404.1, ZCCHC10, CWC22, EPPIN-WFDC6, NT5C2, RP11-512F24.1, ZNF816, ZNF689, FCMR, RP11-673E1.3, ANKRD49, RESF1, RP3-382I10.2, PIK3CG, FYN, RUBCN,
RASSF1, CIMIP5, RP11-213G2.3, H2AZP3, DUSP11, CEP135, RP11-89K11.1, KLRC4, MYLIP, VRK2, ABC7-42391500H16.4, EMB, TKTL1, GPR82, TEC, APOBEC3C, TXK, CST7, ITK, IL12RB2, MARCHF7, GALC, PTGDR, SRSF7, KCNJ14,
BUB3, ZNF257, ASTE1, ANKRD36B, ETAA1, PVRIG, ZNF101, TRDC, NKG7, SLFN12L, SRR, CAPZA1, AC013264.1, LRRC43, TRGV9, ZNF490, ADCY7, CYTIP, RCSD1, ZNF737, POLE3, RP11-346I3.2, ISY1, TSEN54, RASA2,
DPPA5P4, ACTG1P14, IL16, ZKSCAN8P2, RNF34, ZNF420, IPCEF1, BSND, RP11-98D18.7, BOLA3P1, ZSCAN12, NTAN1P2, CASP3, PITPNC1, PYHIN1, KATNA1, SLAMF6, RPS6KA1, BORA, TRGV8, DEF6, CD160, ZNF487, GPBP1, GIN1,
SASH3, ARB2A, THUMPD2, ARHGAP25, ZSCAN25, HMGB1P19, ZNF879, DPRXP4, ZNF611, GTF2A2, APOBEC3D, STK4, TIGIT, TRBC1, SYK, PTPN6, IL2RG, MCTP2, KCNK6, RP11-618P13.1, GZMM, H3-3B, ZBTB6, PTPRCAP, POU5F1B,
EOMES, SAMD3, STK26, ZNF565, RINL, SEPTIN1, LY75, UEVLD, AL513412.1, NPAT, ADGRE5, RPLP1P11, KLHL33, ZNF431, SHLD3, PTGER4, AC090154.1, APBA2, CTSW, DCK, DPF2, PRKCB, ZNF85, TBK1, SLAMF7
